GO term: zinc:proton antiporter activity
Species: Rattus norvegicus
Database: Gene Ontology annotations
Description: Enables the transfer of zinc from one side of a membrane to the other according to the reaction: H+(out) + Zn2+(in) = H+(in) + Zn2+(out).
Identifier: GO:0140826
Parent terms: is a zinc ion transmembrane transporter activity; is a metal cation:proton antiporter activity
Aspect: molecular function
Evidence codes: IC inferred by curator; IDA direct assay; IEA electronic annotation; IMP mutant phenotype; ISO sequence orthology; ISS sequence or structural similarity

Genes annotated directly (8):
- Slc30a5 (solute carrier family 30 member 5): enables, ISO
- Slc30a3 (solute carrier family 30 member 3): enables, ISS
- Slc30a2 (solute carrier family 30 member 2): enables, IC PMID:20133611; ISS; ISO
- Slc30a1 (solute carrier family 30 member 1): enables, IDA PMID:24951051; IMP PMID:28091657; IEA; ISO
- Slc30a9 (solute carrier family 30 member 9): enables, ISO
- Slc11a1 (solute carrier family 11 member 1): enables, ISS; ISO
- Slc30a8 (solute carrier family 30 member 8): enables, ISS; IEA; ISO
- Slc30a4 (solute carrier family 30 member 4): enables, ISS

Shown not to apply (1):
- Slc30a6 (solute carrier family 30 member 6): enables, ISO
